GO term: linoleic acid epoxygenase activity
Species: Rattus norvegicus
Database: Gene Ontology annotations
Description: Catalysis of an NADPH- and oxygen-dependent reaction that converts linoleic acid to a cis-epoxyoctadecenoic acid.
Identifier: GO:0071614
Synonyms: linoleic acid monooxygenase activity
Parent terms: is a monooxygenase activity; is a oxidoreductase activity, acting on paired donors, with incorporation or reduction of molecular oxygen
Aspect: molecular function
Evidence codes: IEA electronic annotation; ISO sequence orthology

Genes annotated directly (4):
- Cyp2c24 (cytochrome P450, family 2, subfamily c, polypeptide 24): enables, ISO
- Cyp2c55 (cytochrome P450, family 2, subfamily c, polypeptide 55): enables, ISO
- Cyp2j3 (cytochrome P450, family 2, subfamily j, polypeptide 3): enables, IEA
- Cyp2j4 (cytochrome P450, family 2, subfamily j, polypeptide 4): enables, ISO
